Gene set: Isochromosomes
Species: Homo sapiens
Database: Harmonizome dataset DisGeNET Gene-Phenotype Associations
Link: https://www.disgenet.org/browser/0/1/0/C0242621
Set type: phenotype
Association: gene-phenotype associations curated from genetic association studies
Measurement: genetic association by data aggregation from genome-wide association and other genetic association studies

Genes (69):
AFP, AKT1, ARAF, ASXL1, ATM, ATR, AURKB, B3GAT1, BCAR1, BCR, CAD, CD38, CRYBG1, CSE1L, CSF3, CTNND1, DLEU7, DMD, ENDOU, EPHB2, ERBB2, EXOSC6, FGF2, GH1, HLA-C,
IGF1R, IMP3, JAG1, JAK2, KIT, KRAS, LBR, LDHB, MAPK1, MOGS, MYC, MYCN, PAN3, PAX1, PAX5, PEG10, PIK3CA, PIK3CB, PIK3CD, PIK3CG, PML, PPM1D, RARA, RECQL4, RHOJ,
RTL1, RTL3, RTL4, RUNX1, RUNX1T1, RUNX3, S100A10, SBDS, SETBP1, SETMAR, SLC45A2, SMC1A, SS18L1, SYK, TCL1A, TCL1B, TERT, TP53, UROD
